Pathway: Intrinsic Pathway for Apoptosis
Species: Rattus norvegicus
Database: Reactome, Enrichment Map gene sets
Identifier: 10184307
Note: members projected from human orthologs

Genes (39):
Apaf1, Apip, Aven, Bad, Bak1, Bax, Bcl2l1, Bcl2l11, Bid, Bmf, Casp3, Casp7, Casp8, Casp9, Cycs, Cycsl2, Cycsl3, Diablol1, Dynll1, Dynll2, Gsdmd, Gsdme, Gzmb, Mapk1, Mapk3,
Mapk8, Nmt1, Pmaip1, Ppp3cc, Ppp3r1, Septin4, Sfn, Xiap, Ywhab, Ywhae, Ywhag, Ywhah, Ywhaq, Ywhaz
